# Crigler-Najjar syndrome

Organism: Mus musculus
Source: Alliance of Genome Resources disease annotations
Evidence codes: IEA electronic annotation; TAS traceable author statement

A bilirubin metabolic disorder that involves a build up of bilirubin as bilirubin is not being broken down as a result of a lack or deficiency of the enzyme uridine diphosphate glycosyltransferase (UGT).

Associated genes (2):
- Ugt1a2 (UDP glucuronosyltransferase 1 family, polypeptide A2): implicated, TAS (Ugt1<tm1.1Afmu>) PMID:22094718; TAS (Ugt1<tm1Rhtu>) PMID:18180294
- Ugt1a1 (UDP glucuronosyltransferase 1 family, polypeptide A1): implicated via orthology, IEA based on UGT1A1 (Hsa), Ugt1a1 (Rno); IEA based on UGT1A1 (Hsa)

Identifier: DOID:3803
Synonyms: bilirubin UDP glucuronyl transferase deficiency; Crigler Najar Syndrome; Crigler-Najjar syndrome, type I; Familial Nonhemolytic Unconjugated Hyperbilirubinemia; Hereditary Unconjugated Hyperbilirubinemia
Parent terms: is a syndrome; is a bilirubin metabolic disorder; is a Hereditary Hyperbilirubinemia
